# aortic dissection

Organism: Homo sapiens
Source: Harmonizome dataset HPO Gene-Disease Associations
Set type: phenotype
Association: gene-phenotype associations by mapping disease genes to disease phenotypes
Measurement: association by data aggregation

Aortic dissection refers to a tear in the intimal layer of the aorta causing a separation between the intima and the medial layers of the aorta. (Human Phenotype Ontology, HP_0002647)

Genes (29):
- COL5A2 (collagen type V alpha 2 chain)
- MT-CO1 (mitochondrially encoded cytochrome c oxidase I)
- ACTA2 (actin alpha 2, smooth muscle)
- MT-TS2 (mitochondrially encoded tRNA serine 2 (AGU/C))
- SMAD3 (SMAD family member 3)
- MT-CO3 (mitochondrially encoded cytochrome c oxidase III)
- TGFBR1 (transforming growth factor beta receptor 1)
- MT-TH (mitochondrially encoded tRNA histidine)
- MT-ND6 (mitochondrially encoded NADH dehydrogenase 6)
- PLOD1 (procollagen-lysine,2-oxoglutarate 5-dioxygenase 1)
- TGFB2 (transforming growth factor beta 2)
- TGFBR2 (transforming growth factor beta receptor 2)
- MYLK (myosin light chain kinase)
- MT-ND4 (mitochondrially encoded NADH dehydrogenase 4)
- COL5A1 (collagen type V alpha 1 chain)
- MT-TL1 (mitochondrially encoded tRNA leucine 1 (UUA/G))
- MT-TQ (mitochondrially encoded tRNA glutamine)
- MYH11 (myosin heavy chain 11)
- COL3A1 (collagen type III alpha 1 chain)
- MT-ND1 (mitochondrially encoded NADH dehydrogenase 1)
- FBN1 (fibrillin 1)
- COL1A1 (collagen type I alpha 1 chain)
- MT-TS1 (mitochondrially encoded tRNA serine 1 (UCN))
- SLC2A10 (solute carrier family 2 member 10)
- MT-ND5 (mitochondrially encoded NADH dehydrogenase 5)
- MT-TW (mitochondrially encoded tRNA tryptophan)
- MT-TF (mitochondrially encoded tRNA phenylalanine)
- MT-CO2 (mitochondrially encoded cytochrome c oxidase II)
- PTPN22 (protein tyrosine phosphatase non-receptor type 22)

Link: http://compbio.charite.de/hpoweb/showterm?id=HP:0002647
